Organism: Mus musculus
Source: Gene Ontology annotations
Aspect: biological process
Evidence codes: IEA electronic annotation; IMP mutant phenotype; ISO sequence orthology

Genes annotated directly (3):
- Mcoln2 (mucolipin 2): acts upstream of or within, IMP (occurs in macrophage) PMID:26432893
- Camp (cathelicidin antimicrobial peptide): involved in, ISO; IEA
- Trpv4 (transient receptor potential cation channel, subfamily V, member 4): involved in, IMP (occurs in adipocyte; part of positive regulation of ERK1 and ERK2 cascade) PMID:23021218

GO term: positive regulation of macrophage inflammatory protein 1 alpha production
Any process that activates or increases the frequency, rate, or extent of production of macrophage inflammatory protein 1 alpha.
Identifier: GO:0071642
Synonyms: positive regulation of CCL3 production; positive regulation of chemokine (C-C motif) ligand 3 production; positive regulation of MIP-1a production
Parent terms: is a positive regulation of chemokine production; is a regulation of macrophage inflammatory protein 1 alpha production
Regulates: positively regulates macrophage inflammatory protein-1 alpha production
